congenital myasthenic syndrome 4B
Danio rerio, Alliance of Genome Resources disease annotations

A congenital myasthenic syndrome characterized by autosomal recessive inheritance of postsynaptic neuromuscular junction defects, early-onset progressive muscle weakness, and kinetic abnormalities of the AChR channel that has material basis in homozygous or compound heterozygous mutation in the CHRNE gene on chromosome 17p13.

Identifier: DOID:0110677
Synonyms: CMS4B; congenital myasthenic syndrome 4B, fast-channel
Parent terms: is a autosomal recessive disease; is a Congenital Myasthenic Syndrome, Fast-Channel; is a congenital myasthenic syndrome 4
Evidence codes: IEA electronic annotation

Associated genes (1):
- chrne (cholinergic receptor, nicotinic, epsilon): implicated via orthology, IEA based on CHRNE (Hsa)
